GO term: transposable element silencing by heterochromatin formation
Species: Bos taurus
Database: Gene Ontology annotations
Description: A transposable element silencing mechanism involving heterochromatin assembly. Heterochromatin is a chromatin conformation that is refractory to transcription.
Identifier: GO:0141005
Parent terms: is a transposable element silencing; is a constitutive heterochromatin formation
Child terms with annotated genes: transposable element silencing by piRNA-mediated heterochromatin formation (3); transposable element silencing by piRNA-mediated DNA methylation (9)
Aspect: biological process
Evidence codes: IEA electronic annotation

Genes annotated directly: involved in, IEA (5):
- MORC2 (MORC family CW-type zinc finger 2)
- SETDB1 (SET domain bifurcated histone lysine methyltransferase 1)
- SMYD5 (SMYD family member 5)
- TASOR (transcription activation suppressor)
- TNRC18 (trinucleotide repeat containing 18)

Further genes annotated to more specific terms (10):
C18H19orf84, FKBP6, PIWIL1, DDX4, DNMT3A, SPOCD1, DNMT3L, TDRD5, PIWIL2, TDRD9
